Selective IgA deficiency
Homo sapiens, Enrichr library Rare Diseases GeneRIF ARCHS4 Predictions

Set type: genes associated with a disease
Resource: https://www.ncbi.nlm.nih.gov/gene/about-generif

Genes (200):
ADA2, ADAM8, ADGRE2, ADORA2A, ADPRH, AKNA, ALOX5, AMPD3, AOAH, APOBR, APOL6, ARAP1, ARHGAP27, ARHGAP30, ARHGAP45, BCL3, C1QC, CCDC88B, CCR1, CCR5, CD274, CD4, CD40, CD48, CD53,
CD68, CD74, CD80, CD86, CH507-9B2.1, CORO1A, CSF1R, CSK, CTSH, CTSS, CTSZ, CYBA, CYTH1, CYTH4, DHX58, DOCK2, DOK3, DTX3L, DUSP2, EFHD2, EHBP1L1, EHD1, ELF4, ELL, EMILIN2,
EPSTI1, FCGR2B, FCGRT, FGD2, FMNL1, FMNL3, FNBP1, GAK, GBP2, GMIP, GPR132, GPSM3, GRN, HCK, HCLS1, HELZ2, HLA-A, HLA-B, HLA-C, HLA-DMA, HLA-DMB, HLA-DPA1, HLA-DPB1, HLA-DQB1, HLA-DRA,
HLA-DRB1, HLA-DRB3, HLA-E, ICAM1, IFI30, IFI35, IFNGR2, IL10RA, IL21R, IL4R, IRF1, IRF5, IRF7, IRF9, ISG20, ITGAX, KLF13, LAP3, LAPTM5, LCP1, LGALS9, LILRB1, LILRB2, LILRB3, LILRB4,
LITAF, LSP1, LY75, LYN, MAN2B1, MGAT1, MOB3A, MSC, MVP, MX1, MX2, MYO1G, MYO9B, NCF1, NCF1B, NCF1C, NCF2, NCKAP1L, NFKB1, NFKB2, NFKBIE, NINJ1, NLRC5, NOD2, OAS1,
OAS2, OGFR, OSCAR, PARP10, PARP12, PARP14, PARVG, PIK3AP1, PIK3CD, PIK3R5, PIK3R6, PILRA, PLEKHO1, PLEKHO2, PML, PPP1R18, PRKCD, PSD4, PTAFR, PTK2B, PTPN6, RAPGEF1, RASSF5, RELB, RFTN1,
RHBDF2, RHOG, RIN3, RNF19B, RPS6KA1, RUNX3, SBNO2, SECTM1, SH3BP1, SIGLEC1, SIGLEC9, SIPA1, SLAMF1, SLAMF7, SLC15A3, SLC43A2, SMAP2, SPI1, SQOR, STAT6, STX11, STXBP2, SUSD6, TAP1, TCIRG1,
TEP1, TFEB, THEMIS2, TICAM1, TLR2, TMEM127, TNFAIP2, TNFAIP8, TNFRSF14, TNFRSF1B, TNFSF9, TNIP1, TRAF1, TRIM22, TRIM25, TYK2, TYMP, UNC93B1, VASP, VAV1, WAS, WIPF1, XXBAC-BPG246D15.9, ZC3H12A, ZNFX1
